# angiotensin type I receptor activity

Organism: Bos taurus
Source: Gene Ontology annotations
Aspect: molecular function
Evidence codes: IBA biological aspect of ancestor; IDA direct assay; IEA electronic annotation

An angiotensin receptor activity that acts via Gq-mediated activation of phospholipase C followed by phosphoinositide hydrolysis and Ca2+ signaling, and may act via additional signaling mechanisms.

Genes annotated directly (1):
- AGTR1 (angiotensin II receptor type 1): enables, IDA PMID:2041569; IBA; IEA

Identifier: GO:0001596
Synonyms: PLC-activating angiotensin receptor activity
Parent terms: is a angiotensin receptor activity
